RNU11
Homo sapiens, miEAA, NPInter mature

microRNAs (21):
hsa-miR-1226-3p, hsa-miR-1227-3p, hsa-miR-129-1-3p, hsa-miR-129-2-3p, hsa-miR-1324, hsa-miR-18a-3p, hsa-miR-18b-3p, hsa-miR-1913, hsa-miR-2115-3p, hsa-miR-216b-5p, hsa-miR-22-3p, hsa-miR-3166, hsa-miR-3195, hsa-miR-324-3p, hsa-miR-342-3p, hsa-miR-377-3p, hsa-miR-4282, hsa-miR-491-3p, hsa-miR-516a-3p, hsa-miR-516b-3p, hsa-miR-944
